# 6-Mercaptopurine

Organism: Homo sapiens
Source: DSigDB
Evidence: approved drug, PubChem bioassay activity

Targets (16):
- ALDH1A1 (aldehyde dehydrogenase 1 family member A1): Potency 7.9433 uM
- CYP2C19 (cytochrome P450 family 2 subfamily C member 19)
- AHR (aryl hydrocarbon receptor): AhR Potency (uM) 21.1317 uM; AhR Potency (uM) 21.1557 uM; Potency 23.7371 uM
- TDP1 (tyrosyl-DNA phosphodiesterase 1): Potency 18.8375 uM
- HPRT1 (hypoxanthine phosphoribosyltransferase 1): Km 1.15 uM; Km 3.0 uM
- IDH1 (isocitrate dehydrogenase (NADP(+)) 1): Potency 2.5929 uM
- TNFRSF10B (TNF receptor superfamily member 10b)
- HBB (hemoglobin subunit beta): Potency 3.1623 uM; Potency 6.3096 uM
- CYP1A2 (cytochrome P450 family 1 subfamily A member 2)
- TP53 (tumor protein p53): Potency 5.3141 uM; Potency 7.9433 uM; Potency 8.4127 uM; Ratio Potency (uM) 8.42223 uM
- BAZ2B (bromodomain adjacent to zinc finger domain 2B): Potency 50.1187 uM
- CYP2D6 (cytochrome P450 family 2 subfamily D member 6 (gene/pseudogene))
- CYP3A4 (cytochrome P450 family 3 subfamily A member 4)
- CYP2C9 (cytochrome P450 family 2 subfamily C member 9)
- NFE2L2 (NFE2 like bZIP transcription factor 2): Ratio Potency (uM) 3.76207 uM; Potency 4.7362 uM; Potency 7.4972 uM; Ratio Potency (uM) 9.43844 uM
- PTGS1 (prostaglandin-endoperoxide synthase 1): IC50 16.242 uM
